Organism: Homo sapiens
Source: TFLink, small- and large-scale evidence (part 2 of 5)

Targets, continued:
APOO, SH3GLB1, PAGR1, RFPL2, POLE, NCOR2, ABHD12B, GTF2E1, ATXN1L, FNBP1L, FASTKD1, CAMK1D, PLAC9, ZNF230, BMP1, RFC3, CDC42SE2, RRAS2, DOCK6, ZNF268, TMEM259, ANKRD10, EXOC1L, GADD45GIP1, DYNLRB2,
PHIP, RUFY2, GTF3C3, RHBDL3, GZF1, ZBED8L, MDFI, LCN2, CCT2, RAI1, LSM4, STX6, MAN2C1, CSMD1, ARSB, CCDC83, MYO1F, ERAL1, RNF213, FUT9, C2orf69, SUCLG1, MAP3K4, SCG3, PKP1,
TMC6, FAM178B, SDHAF4, PITPNA, NUTF2, USP38, CAMP, GET4, SLC6A9, PDIA5, MAP6D1, OAZ2, CUX1, HNRNPDL, GTF3C1, NEK11, PIGN, APOB, ARHGEF39, MMP17, TBC1D19, TCP11, LMOD1, MECP2, CDK19,
ANKRD35, PNMA8A, PAGE4, CCDC187, HEBP1, ZNF211, GNPTAB, RPL7L1, CRIP2, ADORA2A, EXOC3L2, MYLK3, CDK20, SCAND3, SPG7, PALM2AKAP2, MIR1915HG, ITGAE, DUSP11, PLPPR1, HCFC1R1, RPL37A, TIE1, TNNI3, SETD2,
PDPK1, LCE2A, OVOL1, SEL1L3, ORMDL3, RPRML, SREK1IP1, SMG5, STMN1, SAR1A, MAPK8, CCNT2, CTNNBIP1, LSM1, SPIRE2, PROK2, TMEM223, CNTN4, MCM8, RAB9B, IL2RA, WDR82, TUBB4B, AMD1, SLC25A38,
MAP2K1, SHC2, NELFE, EZHIP, PPP5C, ENDOG, CRISPLD1, FLI1, MAP2K7, CFL2, CLDN3, PFKFB2, MYO10, TCF7L1, TUBA1B, PNISR, ZNF687, RASSF10, DENND10, TBCD, HOXD12, ENO4, B4GALNT1, FHL1, SLC16A8,
LPGAT1, ERMARD, FXYD7, ATP8A1, ADAMTS5, SPMIP4, ENTREP3, C21orf58, EIF2AK2, NXPH4, EXOC4, RABIF, ZGLP1, SACM1L, GRB10, TRIM33, FANCL, ATF5, CKAP2L, B3GALT6, KCNN3, CDC27, MIIP, MSH5, ADAM30,
ESR2, GPLD1, NASP, MNAT1, MDN1, PDCD10, KAT6A, SLC9A6, MRPL22, ZBTB21, SLC5A6, HSPA4, ADAMTSL4, MAP4K3, BROX, TDRD5, HAUS6, TRMT9B, TMEM74, SEMA3C, GNAO1, BHLHE23, RBM14, SLC25A47, RLF,
RNPEP, CNIH3, HGH1, ACP7, MALSU1, GRIFIN, ADCK1, RBM8A, IGLJ4, ZCRB1, THAP6, VMAC, RBBP8, RPP30, SH3TC1, NEMP2, ALG1L2, LOC112694756, PARK7, TRIM71, SSX1, ACVR1B, LARS2, CD320, PALB2,
QSOX1, TTC38, ZNF624, ERICH6, TBL1X, ACTN2, CYP2F1, CACNA1B, TERF2IP, PRR15, NUBP1, DPY19L1, LAMA5, SDCBP2, CNGA4, CASKIN2, HEATR1, NELL1, EIF4EBP1, TMPRSS13, QRSL1, CPNE1, IFT81, TOR1AIP2, DUSP23,
CDC6, GTF2A1, GALNT2, ARRDC1, CENPF, N4BP1, ST8SIA4, MTMR4, POMGNT2, KIAA0586, PWWP2B, EIF3E, VAMP4, RASSF8, PDZRN4, RGS12, EPHX3, ALDH3B1, RGCC, CCN3, ADGRL1, TMEM132A, CLTA, UNC79, RANBP9,
KDSR, SHISA8, REX1BD, WDR6, TSC22D2, BBS9, TFRC, ARMH1, IFTAP, THSD7A, PCM1, GMNN, GLCE, NCOA2, LGR6, MDK, KCNN1, IQSEC2, POU2F2, SLC71A3P, ATP5PD, ZDHHC18, FASTKD4, BPNT1, EOLA2,
RPLP2, ATF7IP, NBPF9, SLC30A7, SALL3, SMIM14, DR1, WARS2, ZNF324, CDC42EP3, H2BC26, CAMK2N1, COX18, TPD52L1, CYB5R4, CCDC24, DUSP28, SLC6A11, FEN1, DZANK1, CCDC177, PRDM12, ENTPD7, ARL6, INAFM1,
SPACA5, PMPCA, WBP1, PACRG, PFDN4, ETF1, HIBCH, CHML, RTCB, SLC35E1, TBC1D32, EDEM3, IDUA, NEBL, TUBB2B, GFOD1, FRA10AC1, CFAP95, SLC4A8, NXN, NPB, USP47, RNF7, SOHLH2, NBL1,
SHISA7, PCNA, ATF6, RGS3, WDFY2, GPR137B, ERC1, RPL17, SS18, ALG2, COMMD10, GCC1, PEX10, SMARCAL1, KCNJ2, CACNA1F, ZNF891, KIF11, ZNF227, SLC35D3, DSCR8, PI4KA, KAT7, SERP1, EEF1E1,
ARHGAP44, CHRM3, IL15, MMS22L, KRTCAP3, EXOC6, RAB6A, NAV2, STX5, RIOX2, RHBDF2, GARS1, ANO1, COA7, COMMD5, PTX4, ATG7, CIBAR1, MTERF1, WNT10B, UQCC4, ARHGEF10L, SERGEF, ATRX, ZNF865,
JAK3, ARF6, REEP5, SERPINE1, MTFP1, AS3MT, CFAP97D2, TENM3, LMAN2L, SNRPD2, CHODL, SPAG8, DNAH10, ZFYVE16, PSTPIP1, DNAI1, PPP1R9A, BNIP3L, CCDC172, KRABD2, RTL5, TSR2, IFT57, U2AF1L4, LMO2,
ZFYVE28, FBN2, TBC1D10B, CLVS2, IVD, TMEM200C, DNAJA3, POLR3D, TNFRSF1B, ARPC2, TAF11, PHF20, MCRIP2, APPL1, SYT13, PURG, C3AR1, TMEM62, VGLL3, NOMO1, MMP11, STK36, CDK2, ZNF787, NVL,
NFATC4, TRBC2, ALMS1, PEAR1, POLB, RXYLT1, MAPRE1, CLIC2, ENPP3, MLST8, SARS2, SETD9, UNC5D, PCDHA13, PLSCR4, DPM3, DVL3, SNX12, RBBP6, MYCBP2, PPP1R14B, SLC67A1, SPAG9, PCYOX1, SLC3A2,
TOR2A, SARM1, DERA, FBN3, NRL, RAPGEFL1, ERICH3, SSR1, RAD21L1, SUPT20H, ARHGAP5, NDUFB7, USP46, ALG5, AGO4, STMP1, MAPKAPK5, PRM3, SNAPC3, IGLV3-27, SLC1A6, SMPD1, TMEM43, NTN5, DPY19L4,
VPS33A, SBDS, ARMC7, RBM39, GTPBP10, TRABD, PSMA3, ABCA2, ZNF710, ZNF625, NEDD8-MDP1, POPDC2, TRIM23, SYNGR3, ARF1, TIGAR, ZNF74, TUBD1, SLC16A11, TPT1, MANBAL, MTMR8, ATP6V1F, TTLL5, ZNF41,
NF2, CFAP70, DYNC2I2, SHROOM1, SNRPD3, COL4A6, RNFT2, FAT1, ZNF747, C1orf122, RAC3, RASA4, MRPS15, PRPS1L1, CHRNA5, CLXN, CHST6, SRRM5, NPC1, SEM1, EVC, RAB2A, MED30, CACNA1A, SLC41A3,
CHCHD5, PPIG, TMTC2, OSBPL11, HIKESHI, MAP3K13, NKAP, MCEE, MOGAT1, MPP4, USP27X, HEATR5A, DYNLRB1, CYB5D1, METTL18, CDC123, ZHX3, N4BP3, DAP, WIZ, CFAP74, RHCE, STAU1, WDR38, CDX1,
ZNF490, CCNP, LYPLAL1, HIVEP2, GGNBP2, FOXA1, FHIT, POFUT2, LZTFL1, MYCN, PRH1, MAGOH, RTN4RL1, ZBED5, NOA1, ZBTB17, GYPC, ZNF154, RNF5, DMPK, CNGB1, ZNF778, EIF5A, EIF6, ADAM11,
CASK, DAZL, PCP4L1, USH1G, BLOC1S3, TRIM56, GOLGA8B, B4GALT5, NAA20, MEX3C, GHSR, EWSR1, RIPOR3, SNF8, COMMD8, ZNF446, PLVAP, SPART, TIMM17B, ITPK1, ZBTB26, MYCBPAP, SLC34A1, MAP1S, MED20,
UBL3, ZG16B, SLC39A7, RFNG, DHRS13, IL18RAP, ATP5MF, HAS3, HS3ST2, TMSB15B, MICAL2, MCTP1, GALNTL6, TNFSF11, OSBP2, HCST, AVPR1B, ZBED1, ZNF692, LEO1, CPNE9, MAN1B1, TAOK2, COL24A1, SETD4,
GINM1, RIPK2, TAF7, HS3ST4, ERBB3, TIMM44, TMEM52, HMCES, KCNIP1, UPB1, NDUFB3, QTRT2, ATXN3, BCR, ACADM, FHIP1A, THG1L, CHST15, RASL11A, PPP1R11, SMPDL3B, LIN28A, DDX20, DNMT3B, PLEKHH1,
C1orf52, PRSS12, ZACN, ZSCAN32, SEMA4C, PECR, ZNF502, NUMBL, N4BP2, RIN3, DSG2, TGFBRAP1, UBL4A, STK3, PCBD1, ICA1L, ZDHHC3, RNF4, MIMS2, SF3A1, FOXR1, GRM2, SMC4, IMP3, AARD,
COQ7, KCNQ3, RHNO1, PCDHGA8, PTS, FAM217B, SLC25A48, CHD7, TACR2, SFSWAP, KLF13, AP3B2, FBLN2, RALGAPB, YAF2, TMA7, GAL3ST2, C12orf76, MAP4K1, STK26, AFP, TBX21, CCDC59, MRAP2, RSBN1L,
USP26, KLF3, MOXD1, TCP11L1, VWA5A, XDH, GCH1, ARL3, MBD1, CBLB, ASIC2, FBXO8, KRI1, HLTF, GPN1, SLC38A3, SMC3, TMEM80, SETD7, ZNF418, USP9X, TYMP, TRBJ2-3, YBX2, CD274,
CTSZ, PPIL2, ABI1, ZNF319, RAB11A, LPAR4, HOXD3, ZNF592, ALOX12, PLIN2, CYP46A1, GOLGA1, RRBP1, ABHD15, EEIG1, MICALL2, EFHB, EID2, NT5C2, UQCRB, COPS2, RBMX, BLVRB, ENG, RNASEK,
ISG15, TMEM45B, OXNAD1, ACAT2, NFATC2IP, ZDHHC9, PRPF18, PRSS38, RXRA, VWCE, PARD3B, TRNT1, FANK1, MRPS33, SDC4, RHPN2, PLPP1, DHRSX, LRRC9, NOP9, AGA, BEX3, PLD5, GATM, UNC93B1,
ATP2B4, SDF2, MRS2, SLCO4A1, ASAH2B, PDF, IER2, MATCAP1, UTP14A, MGAT4D, TMEM135, GPR27, ARF4, COL9A1, TMEM40, TFCP2, ABCD3, ADRA2A, UBE3A, RNF122, FHAD1, AGTRAP, NPY, HYAL2, NUP50,
MZT2A, PRP4K, MOB1A, PDGFA, TMEM213, CYP27C1, TREX1, WNK2, VTI1A, FBXW8, KPNA3, SF3A2, LRRK2, NPPB, AGAP1, DSCAM, DHX30, PSMG4, RIMBP2, CHMP5, C1orf116, AIFM3, C1QL1, RNF39, DHX38,
GPR143, KIF14, PWWP3B, FAM13C, IL32, PTGR2, PGAP6, CAP1, SOX2, CBX7, CPXM1, MKRN1, FZD1, FAM110C, LRATD1, ING3, ADAM9, ZC3H18, PEX14, METAP2, TMPPE, AFF1, ZMYM3, TRIM29, DDX47,
LCN12, SCARB1, MEOX2, RAB8A, KLHL42, ALKBH8, H2BC4, NOXA1, STEAP2, WDR87, NR3C2, THAP10, NTRK2, SLC30A8, PIGS, HDIP1, DNASE1L1, VPS25, TARBP2, RNPS1, RMI2, USF1, DNAJC11, TRPM3, SLC22A15,
RDH10, KATNAL1, DNASE1L3, CEP170B, GPR156, MSH3, C2, NPY5R, CCDC148, CNOT6, UBXN10, DAB2, KCNH1, MPV17, RAPGEF2, ABHD16B, FAM199X, ZNF214, C11orf98, DNAJB9, CYTH1, DNAH1, INTS3, TOE1, FAM228B,
SSX5, TMEM132E, PLK4, GNG3, RPS29, LSP1, USPL1, SEC61B, TEX56P, APOL2, ACOX1, EYA3, EFHC2, UPF2, CXCR4, FRS2, PROCR, KDM1A, CDK12, SHLD1, ERMP1, CNPPD1, FBXW7, RIOX1, IFT52,
LRSAM1, HR, KCNK2, FBXO41, ZNF549, PEX26, LNX2, SPHK2, YWHAE, LPCAT1, PIP5K1C, IGSF11, CDK10, CYRIB, GRK6, PRTFDC1, IGLJ7, PHF13, CGB3, ACO2, TRIM46, NUDT4B, SLC35G2, FAM120B, ABL2,
NFKBIE, EPHA4, PAGE5, ATG3, NIPA1, IQCK, TESK1, L3MBTL1, DRC4, PPP1CC, GAD1, EOGT, NISCH, SAPCD2, NUCB2, TMC7, AHCYL1, SMPDL3A, SIGMAR1, NLN, DHX29, RPL36A-HNRNPH2, ATP2A2, NUDT5, ESCO2,
H1-2, KCNA7, CRTC1, ARHGDIG, GATA2, RHOG, BAIAP2L1, RHOH, TXNDC11, HHIPL1, DNTTIP1, BICC1, STRBP, BRWD1, GCSH, LAMTOR5, NREP, AATF, TRERF1, SHFL, PRSS16, TLN1, CEBPA, TWSG1, TMBIM1,
MARCHF10, SNTG1, SHLD2, ARX, OST4, BORA, FBXO10, NAA25, ZBTB39, PSG1, DNAJC2, PAX9, EPAS1, GCLM, SEC61A2, TMEM230, CDKAL1, G3BP1, PTCHD1, TIMM13, OCSTAMP, CCDC125, SLC35F2, TMEM68, ARHGAP19,
ZBTB32, AIMP1, ATG4A, CARF, SMURF2, NPTX1, DOK4, MYCBP, CPQ, AK1, SP3, WDR31, DNAJA2, SLC45A2, HLA-DMA, PHF2, VPS18, H2AC25, INSIG1, RECQL5, RCBTB1, FRS3, PRKN, ROR2, CNN1,
ACOT12, DMKN, EMID1, SDHAF1, ZNF805, RPS15A, SMARCD3, ELF3, LSG1, GIGYF2, AARS1, UGGT1, ING2, MARCHF5, LDLRAP1, H2BC18, NLGN1, HOMER1, EDEM2, PPP1R14A, TNNT1, TUBG1, INTS7, ZNF677, NPAT,
WFIKKN1, ZNF804B, BRD4, ABCD1, ACAA2, SLC29A3, MICU3, ADAMTS15, LARP4, DTNBP1, PRPF38A, MED16, TRIP11, STUM, AP2S1, NOD2, RLN1, BEND6, ELFN2, TES, SLC37A2, PRRC1, MRPS18A, AP1B1, SLCO5A1,
PLEKHA5, FCRLB, ARL17A, OPRL1, NCKIPSD, EN2, DNAI7, VRK2, WSB2, QARS1, KLF17, MMUT, UBXN1, RAB40B, ECSCR, APLN, GTF2IRD1, SLC7A5, CCDC77, ZBTB41, NIPAL3, LINC03040, PCOLCE2, PARM1, VDR,
METTL13, PLCD1, CARNMT1, CDHR3, SOCS2, PGBD1, GNB3, RPL32, KIT, CHD5, ZNF574, MCM2, CECR2, ELOVL2, PMP22, TSC2, ZNF34, JAM3, ARL6IP1, NCAPD2, MRPL46, BEX4, TOB1, ARHGAP6, TBC1D8B,
KDM6A, PA2G4, CFAP206, TRAF7, ATP4A, USP39, WAS, SIX1, CIDEA, NR4A2, PANK3, PRMT2, ZSWIM3, MAL2, MON1A, GM2A, RNF169, ZNF433, INSRR, PHKA1, CEP76, TBC1D20, SLC39A12, ETV1, BARX1,
NMBR, ARHGEF33, PARP8, PRX, CIMIP1, DDX55, FRG1, SIN3A, CTR9, IGF1R, SETD6, PSORS1C1, PET117, ADIPOR1, MTCL1, KIF20A, MEI1, NTN4, KRABD5, SIRPA, GTF3C6, NANOS1, SLC35G6, SHPK, LFNG,
SYT17, GDPD5, BTBD6, PCED1A, GABPB1, BRINP1, NKAIN1, ACOT7, FGFR2, FAM193A, PURB, SNRPD1, MAPKBP1, RELN, SPATS2, DYNC1H1, CHSY1, ZDHHC1, PLCXD2, DDX19B, POLR3A, STAMBP, ECRG4, LIMA1, KHK,
RFC1, FKBP11, TMCO4, DTD2, SCRIB, ZNF512B, EXOSC9, ENTREP2, CALCOCO2, TRAPPC11, MCC, KIF1A, HOXC9, TWF2, ZBTB49, SSH1, CETN1, SLC2A11, RCOR1, LDLRAD3, ATOSA, AHI1, HSF2, C14orf39, EP400P1,
CLCN5, ZNF239, TRIM45, VGF, BIN3, IFITM3, MYMK, SNX4, CD68, PGD, LHX9, CCDC92, CAMTA1, TEK, CISH, ENOSF1, NMRK1, TRAFD1, POC1B, TKFC, SPAST, UBE2E3, VWA1, PISD, GTF2IRD2B,
RARRES2, C1QBP, ADGRG6, KCND1, MRPL12, ARSD, TMEFF2, KBTBD11, DCAF12, TTF2, PTPN2, ZNF606, N4BP2L2, DECR2, RNH1, PRICKLE2, EPHA6, IMMP1L, NOL8, MAD2L1BP, RAD54L, APBA2, SMAD9, OBSL1, ZNF420,
HOXD1, KCNAB2, DKK1, EFCAB10, WHR1, AVPR1A, LHX4, SMG7, IGSF8, KCNJ5, CDK1, STEAP4, UBR7, SHARPIN, PTGER2, ZMYM5, ATP6V1B1, IMPA2, CCDC163, ZDHHC16, SPATA24, ICA1, SDHA, NTAQ1, CERK,
LRRC42, GALNT6, TMEM106C, TMX1, FBXW4, MALRD1, HAAO, CEBPD, ZNF275, CSK, VAPB, UBE2J1, SLC12A9, TBCB, IL6ST, GRB14, FAM218A, CD300A, SLC4A1AP, AMIGO1, TUBGCP2, PHLDA3, PNPLA6, URI1, NBPF11,
NEUROG2, SLC30A10, DPYSL3, AGFG1, ATOX1, NEUROG3, NDUFB1, WIPI1, PARD6B, RPS3, CILP2, GJD3, SLC7A14, CAST, C7orf57, NETO2, MCCC1, GALM, RSPO2, AKIRIN2, RBM4, ANKRD6, HSD3B7, EMILIN3, FAM184B,
AGGF1, VPS26A, ZNF728, PCYT2, LRRC32, GPA33, OXSM, KCNQ5, NUP155, B3GALNT2, WDR76, NSMCE3, FADS2, MET, SH3RF2, UCP1, RBM10, ZBTB24, TRPT1, UNC119, MYL6B, CADM4, HAGH, CKB, CHLSN,
PWWP2A, KATNIP, PTBP1, MTFR1, CACUL1, OVCA2, RWDD2A, RPGRIP1L, ZFP37, INSM2, MACROH2A2, DNAJC13, MT1X, CCDC194, MCF2, NRBP1, OTX1, CENPE, DUOX1, IFT88, ZNF285, FHDC1, PFN4, AQP6, UBA6,
CTTNBP2NL, CUL3, GAK, FES, TTC31, SV2B, HES3, THSD1, FBXL5, HNRNPUL2-BSCL2, LRAT, SGO1, MTCL2, CCDC14, SPRED3, TMEM44, ACCSL, ZNF629, OPA3, COMMD4, FAT3, CEP164, ERICH6B, KDM1B, CADPS,
HLA-A, IL17B, COPS6, PHLDB1, TEAD1, TBX20, OAZ3, BIVM-ERCC5, CACNG7, SCNN1A, ANP32B, TGIF2, SCX, IWS1, APIP, IQCJ-SCHIP1, MRGPRE, COX5A, MYH7B, VOPP1, TOMM6, NR6A1, ATP2C2, BCL2, PERM1,
COBL, SEC23B, GTF2B, MRPS24, ADAMTS14, TRIT1, CFAP36, TMEM242, HSF1, RNF40, SRF, ZNF217, IGF2BP2, APBA3, KLHL35, WDR4, METTL15, SLC37A1, DYSF, ZNF525, ZMYM4, GPRC5A, ICAM4, TUBGCP4, LIME1,
NRIP1, CDCA7, DIO2, GATA1, ADAMTS7, KCNG3, ADGRA3, ADGRA2, CXCL16, KIF13A, RARS1, FBXO25, NCBP1, GABRB1, PSMB9, MIR9-1HG, PRDX4, HEY2, MSX2, SPO11, SETX, CHEK1, ELMO1, PHACTR1, UPK1B,
ZBTB1, ENOX2, TMEM25, ZNF788P, CDIN1, DCTN2, PSMD3, BASP1, GABARAPL2, ASPNAT, TMEM109, TTLL10, LIPA, FAM182B, PAK3, APLP1, MTHFD1L, TRABD2A, MTM1, SRGAP2B, RWDD2B, EFTUD2, ZNF558, SFTPA1, MCOLN3,
BTBD7, PTPN1, GIPC1, TRIM63, STPG2, RAG2, BTG4, TANGO2, SLC30A6, JMJD7, KLHDC8B, C8orf33, ACBD7, MAGT1, MED23, HAUS8, NUP35, MRPL21, DDX5, RNF168, SCRN1, RTN2, PDIA6, BMPR2, CYGB,
ZNF396, TMEM182, BRSK1, TNIP1, PPP1R3C, LPIN1, EPHB4, DAZAP1, ZNF354B, MAPK6, AP3D1, TXNDC5, FAM135B, CASKIN1, NLRP6, GOLIM4, KMT2B, DARS1, KLK8, TEPSIN, DHX15, INKA2, SMCO4, RAB13, TSKU,
SUB1, DEXI, HIVEP3, OAT, CFAP68, CYP2J2, ZNF253, ENSA, PITPNM2, COA6, FAM114A1, TMEFF1, AHCTF1, SLC25A22, PPID, CUL7, BTNL8, AKAP8, PLXNA3, TBX5, ZNF664, FOSB, DUSP8, TGIF1, IRS1,
DDX46, TBX1, HEPH, TENM4, P3H3, MTUS2, TMEM204, UXS1, HMGCLL1, PMF1, TCAP, POLA1, USP6, HERC1, CDKN1B, UHMK1, FLT3, NYNRIN, MRPL20, SPIB, NECAB2, NOP14, PPP1R9B, VPS51, GARIN1B,
NXF1, BOLA1, ETFDH, HES1, CCHCR1, LHX5, MORN4, DNMBP, THAP2, GNPTG, GLT8D1, FANCM, HPCAL1, SH3D19, PHYH, CALCR, KIF2A, EIF3K, CD22, SLC25A16, SFRP2, SLC12A1, AP2A1, LSS, UNC13A,
FOLR3, SNX1, GRAP2, BNIP3, MTURN, CLEC16A, BRPF3, ADAMTS6, SIRT2, MRPS9, CGNL1, SUGT1, NRG4, ZNF846, PROM2, TNFRSF1A, KCNS3, TUBGCP3, WDR33, MATR3, RSL1D1, MPHOSPH9, TM4SF1, RCL1, TMEM88,
HSPA1L, TEF, RBP5, P4HB, SMG8, MRPL17, CTSS, SORT1, PHC2, MED19, SSRP1, ADGRG2, CCDC186, DDX56, ZNF750, SSX3, IRX2, CCDC138, NELFB, PROKR2, LDAH, NTRK3, NFAT5, FBXO7, YES1,
UFSP1, DDOST, SLC75A1, RGMA, PREX2, TMEM184A, ZNF362, MAPKAPK2, TMEM219, NUDT7, SLC10A7, CCDC85A, CASC3, COQ4, ZBTB37, DBF4B, NXT1, C11orf96, C9orf43, PLAC8, ROPN1L, HAX1, GOLGA6L2, CHRNA3, TP53BP2,
LRRC43, AKNAD1, GABRB2, CEP295, H2BC14, CCDC134, SERINC4, PSMD8, C1GALT1C1L, RAVER2, MSL3, MOV10L1, FBXL13, GALNT18, LHX2, LRG1, XYLB, DPY19L2, VPS35, TGM2, GNPNAT1, CNOT3, METTL25B, ETAA1, BACH1,
PTTG1IP, MAG, C5AR1, VPS37A, UBE2D2, PLAT, OBSCN, AKR7A2, POLD2, FAM171B, AP1S3, SPIN4, ZNF155, UAP1L1, ASMTL, ANKRD54, CDC20B, COX11, SLC16A13, DDX39A, FIP1L1, MICU1, INAVA, PRAM1, EIF2A,
ZNF493, MBP, GPR160, HGS, FUT4, CENPO, SAXO5, COPS3, RPL30, SKIC2, HSD17B6, DYRK1B, MRNIP, FAM53B, UBTD1, BLOC1S5, CEBPZOS, ANKRD13A, TBC1D10C, ZSWIM9, FBN1, CLSPN, COL9A2, SLC25A43, AKAIN1,
GSR, TUFT1, EMC2, ZMYND12, BEND7, DCLRE1C, SLC39A1, SOX7, CAMTA2, SMOC2, NR2C2AP, AP1G1, RAB3B, PTF1A, CARTPT, SPTBN1, ANAPC11, RNF25, BSCL2, ANXA5, LMNB2, NKIRAS1, DTL, ZNF512, USP16,
LPP, MRPL55, QDPR, DCTN6, IL10RB, OR2T10, DLL4, WDPCP, RABL6, GIN1, ATG14, PAQR9, ZNF300, POR, ARMC6, GLS, TSNARE1, ZFPL1, GDNF, PNCK, UGP2, ZNF667, SEMA4G, KLHDC10, NLRP11,
RTRAF, CHAMP1, IRX5, FUNDC1, EMX1, PTPRJ, FARS2, RTN4IP1, PIK3C2A, BAHD1, SUSD5, PHACTR3, EHD2, ZNF621, GABPA, OCA2, TREML2, MTMR2, GPT, GCM2, FDX1, PKP4, LMF2, DYNLT3, CDH16,
ATP5F1A, FAHD1, ZC2HC1A, MYBBP1A, FAM117B, IKZF4, AGMAT, F3, DBN1, BAHCC1, BOLA3, ASB8, LHFPL2, SLC66A3, SRA1, DHDDS, PAX8, ABHD17B, VCP, ZFYVE27, CLHC1, TMEM258, ART4, RPS28, RNF182,
CEP135, UNC5B, ARHGAP29, ANKRD36B, CRISPLD2, MAPT, LOC102724159, CLIP4, SDF4, CDH2, IDS, NDUFAF8, HMSD, THBD, ACSL4, TSTD3P, RPE, TEAD2, MYPOP, CDC16, RTL8C, ELP2, IGSF22, SLC38A7, EBPL,
SERINC1, CNOT10, IL12A, CCDC102A, KLF9, ZNF329, MTRR, DYRK3, NCKAP5L, CLN8, TRIM61, SLC6A3, LARP6, PHAX, GPD1L, CDC25A, MMP21, GPAM, FAM181B, CEP112, GOLGA4, BNC2, GLG1, NCOA7, UBAP1,
HEXD, TGFB3, DDHD2, NEUROD4, TMEM271, NAA80, BABAM1, EPRS1, UBQLN4, C5orf24, EIF2D, RNF149, TRAJ7, ZBTB46, ARIH2, HMGN2, KPNA4, WDR37, HMGN1, EPPK1, MGA, FIS1, VRK1, GDAP1, BLCAP,
PDIK1L, SPTBN4, PSMB10, MRPL51, BARHL2, AK4, TSLIG3C, CAVIN1, POLG2, SLC12A7, SCYGR1, APH1B, BRDT, SMIM26, SUPT4H1, GDF2, HSP90AB1, AMPD3, CYB5A, MDH1, DLK1, THAP11, RSL24D1, COPB2, RAB14,
HMX2, TLE1, ZBTB3, DHRS12, POU6F2, OLFML2A, CFAP99, PRICKLE4, ZDHHC22, RBM4B, KCTD11, CACNA2D3, TEX9, TMEM184C, PGAP2, ZNF260, PTK2B, GPR21, UBE2H, TMBIM6, VSTM2L, TET1, ARHGEF18, RIDA, CENPW,
ECE1, ZNF354A, ATOH1, VPS36, SIM1, MINAR1, ABCG2, CHMP2A, COX15, EXO5, VPS72, FOXS1, ZNF524, FAIM, SELENOH, C18orf63, SNAPC4, PPP1R15B, CSTPP1, ABHD18, KCTD9, TAPBPL, NOS3, F12, ZNF576,
TPR, TAF9B, METAP1D, DDX21, MAML2, IGLV3-12, KLK10, ATP6V0A2, TOMM40L, CEP43, FKBP14, ZKSCAN2, NDUFA9, NCAPH2, TRBJ2-7, VDAC3, TBX6, FKBP9, PABIR2, ANXA7, ZNF334, C2CD3, RGS5, HPS5, VEZT,
CPSF4, APEX1, HCCS, VPS26B, GTF2IRD2, HILPDA, EIF4G2, TERT, PAQR8, UBA3, TIMMDC1, HPCA, ZBTB14, ATP2A1, LAPTM4A, RNF2, SMAD7, CDHR1, SLC25A6, DLX4, RPL39L, TSEN54, VPS37D, C6orf118, PRRT4,
FH, CDK7, GPR101, NIPAL1, DDX52, MBTPS1, AADAT, DRC11, DYM, RAB30, TIMELESS, KLK11, FGFR3, IGLV11-55, AFDN, DAPK2, TAB2, IL40, COG4, NMD3, GTSF1, TRAPPC2, SPINT2, ATG10, MFSD2B,
ABHD3, DDX25, BCAR1, UBE2Q1, IPO5, SLC15A4, TICAM1, MROH8, SLC61A1, MEIOSIN, TDRD7, GIGYF1, BTBD2, FBP1, CIITA, ZXDB, PRPF4, SUDS3, SERPINB8, FCHO1, PIGL, CYB561D1, HTR7, ALDH5A1, SH3GL3,
ECSIT, KDM7A, METTL14, SOST, MAJIN, LACC1, KIF15, ADGRG1, ARHGEF7, FCHSD1, SLC67A1-AS, CREB1, ZBED8, ACP2, ABHD5, DNAAF8, LCOR, NEK8, EMILIN1, NEDD4L, RAB7A, ATF4, KCNA4, MRTFB, UNC13D,
C9orf78, HDDC2, ZRANB3, VPS45, ADAMTS10, B3GNT3, ZC3H11A, PPOX, MAP4K4, MYT1L, TRIM26, PRR3, ATF6B, RUSF1, UTP11, CNKSR2, CIART, TMEM138, NRK, ABCB4, LCN10, TIGD5, SRC, PHOX2A, TDG,
NSUN2, LDAF1, GPX4, GLI3, BRD10, IGSF21, CEP44, P4HA2, FAM222A, PHYKPL, OAZ1, KRT15, TUBA4A, GDE1, NRIP3, USP15, ARSG, CHCHD4, TPST1, MAST2, HMG20A, PRKAB1, ZNF782, SLC26A6, RAET1L,
EPM2A, MAN2A2, ZNF519, NDRG4, AP3M2, IQCH, YEATS2, CCDC74A, TARBP1, HTR3A, DHX35, UBAP2L, UFSP2, LSM3, H1-1, RELL1, BATF3, KYAT1, ASF1B, KAT6B, ANKRD2, DUSP7, TACC3, FAM177B, PTGIS,
PLD2, WDR43, KBTBD4, EXOC7, FAM43A, GINS2, RPL34, EARS2, HK2, ULK4, REC114, SLIT2, LEPROTL1, GID8, PRKAB2, UNC5CL, SLC30A9, GOSR2, SYNGR1, ADA, FGF23, TMC4, NEXN, SULT6B1, TRAF5,
ALDH1A3, RPP21, ANKRD36C, ACSL1, PRRT3, THOC1, OTUB2, SV2C, GFUS, IPO11, TMEM64, FAM53C, PRR35, LRRC25, KLHDC3, GLYCTK, MAX, RIPPLY2, BMI1, CBR4, NAF1, GAL, NUDT4, TRIM4, SEPTIN2,
ZBTB7B, DIRAS1, ZNF177, CRTAC1, PPP1R42, SYCE3, LRWD1, RARS2, NPC2, CCDC157, LRIG1, CORIN, PARP4, VAV2, RPL35, THBS4, METTL2B, AEBP1, H3C1, ESPN, CYFIP2, HEXA, ANO7, YAP1, CC2D1A,
C17orf67, ICAM1, SMARCAD1, H1-4, MARVELD2, KLHL8, DIMT1, C8orf82, THBS2, ADCY3, TACR1, MBNL3, AMIGO2, SCUBE3, NUDT14, NOL10, TMEM42, DCP2, CPEB1, UBR4, SDAD1, PYGM, KDM4C, OPTC, MELTF,
FEZ1, SLC4A3, ADD2, NNAT, KCNK5, SHB, DUOXA1, CHST9, FUT8, CCDC50, DOK3, OSBPL5, BCAR3, PNPO, PHTF1, ST6GALNAC6, FHIP1B, ZER1, ZYG11A, DOCK3, AKNA, TRBJ2-4, RUNX1, AIFM1, ANKRD18A,
ZNF652, XRCC4, ERMAP, LRRC75A, DUSP1, RORC, FOXO4, TUBAL3, ATG4B, ZNF195, COPS5, ARTN, RPAP3, POPDC1, LRRC74A, L3MBTL3, GTF2H5, STOX2, ZNF287, MUC5B, WWC3, C19orf81, AKR1E2, FLVCR2, MTX2,
CAND1, SDF2L1, PGS1, DYRK1A, HS3ST3B1, AKT2, RITA1, PIGQ, KIF21A, USP34, ZIC3, ABHD16A, PRRC2C, RNF225, SNX21, C1QTNF5, DPYSL2, SPATA46, RFX4, VPS53, STX2, CYB5B, PSMC3, ZFP69B, FBXO4,
RAG1, STING1, SPMIP6, BTG3, TRAF3, PITRM1, AZIN2, PGLS, RAB5IF, AIFM2, MICU2, TMUB1, CLDN23, PTPN13, DGKK, TMEM78, RFX6, SRPRB, PTP4A1, NRGN, HMGA2, CRYAB, OSBP, F8, TIMM8A,
MYEF2, ZFR, PAGE1, TMEM65, VIPR1, FBXL4, SMIM41, TRMT2A, SRCAP, RNMT, SND1, NCOA1, USF3, PTPRG, MCTS1, SSBP1, IARS1, SPATA22, CPT1A, TAF5, SMPD2, RLN3, DNAL4, OCEL1, SSTR1,
ZSCAN30, CAPN15, TPMT, CPM, CMC2, CLK3, PRELID2, UGCG, HOMEZ, NDUFS1, RICTOR, RPL17-C18orf32, ATP6AP1L, MYO5B, STOML1, LRP8, FAM131C, KTI12, MYL11, ANKUB1, CUL4B, MT1G, PAH, CTU2, IL13RA1,
RAB2B, ATN1, GRB7, ZNF197, PSENEN, ERN2, CCDC150, KIF23, TGFB2, KSR2, GFI1, CYP24A1, CYB5R3, WDR48, ARFGEF1, ARMH3, MARCHF2, ITGB2, TIRAP, XKRX, CTCF, APBB3, ATL1, LDLRAD4, IFT70B,
BAZ1B, DIAPH1, ANKRD37, FNDC11, ABHD8, PRKD2, RNF112, ACOX3, CNEP1R1, HNRNPH1, ZNF280A, TOB2, MAPK14, ERCC2, SLC38A10, RAD23B, CPAMD8, WBP4, MAGED1, PDRG1, MB21D2, HINT2, SLC9B2, ATG4C, WDR35,
TINF2, FBXO5, RIMS2, SYT14, USP6NL, MORN2, TTLL11, ZNF598, FBXO15, NR1H2, LIPT2, ERCC6L2, USP3, MZF1, GLS2, NUDT11, NOTCH2NLA, VEGFA, PLCXD3, USE1, FOSL1, F2RL3, TXNL1, PPM1N, ZNF658,
TP53I13, MTSS2, CDS1, C4B, SYAP1, KIF26B, LEKR1, ERMN, PDXK, GAB2, ACP1, CSNK1A1, AGAP3, PHOX2B, ST8SIA1, ERFL, SDC3, RABEPK, ZNHIT1, TST, KATNB1, ETV7, FGF14, MIGA1, RIC8A,
PEF1, NTSR2, NWD2, TADA3, RIMS3, TM2D3, EDA, SLC6A12, HNRNPR, KIF20B, NBAS, POM121L2, FABP5, DNAAF6, ZNF26, ALKBH1, CHRNG, MBIP, CCNG2, GTPBP1, ERBIN, ZNF430, AQP1, CCDC61, ITPKA,
NUDT15, HTR5A, CEP85, MRPL18, DPF2, TRRAP, FRMD1, HERC5, ARL1, ANKRD31, YIPF6, ST6GALNAC4, RAI14, ARL5B, OIP5, HOXA4, GABRD, TCP1, CHL1, FAM13B, FMNL2, ATP5MC1, ZNF219, MIDN, CISD2,
BCS1L, RBMX2, DNAJC9, NECAP2, SNAPC2, BCAS2, MSI1, CA4, RPL35A, AP3S2, REXO2, ZNF460, CUX2, RWDD4, TP53I11, PAK5, SCNN1B, PDE1C, CEP350, MRPS2, TRPM7, MRM2, BRMS1, BRD7, ESS2,
POM121L12, GUCD1, RNF212, SIRT4, ARL5A, CDKN1C, MICAL1, PLEKHG2, LMBRD2, FREM2, CUEDC1, ZNF500, ZSCAN29, PAK6, DNAH3, MARF1, SPC25, UBE2I, SPRING, RRAGC, PTPN11, CTBP2, IRS4, TNXB, VCX,
TMEM187, SIVA1, UMAD1, PAICS, TGFBR3, NAAA, RAB1A, PEPD, DAPP1, MED28, ITPRIPL2, COASY, HARS1, CCDC28A-AS1, KIF2C, TPM4, TICAM2, TET2, ARIH2OS, SKP2, SH3GLB2, MTBP, LTO1, ABCC1, THAP4,
IKBKE, ADAM29, FGF20, ATXN2, ARHGAP17, GALNT8, DGLUCY, GLIS2, SART3, HNRNPA0, RHOB, ZC4H2, GPR137C, GIT1, PIGV, EPHA2, VSTM2B, BIN1, CLPSL2, KIFC1, CGB7, CEP152, PRRG2, AP2B1, DOCK5,
STON2, STX16, GPR6, IVNS1ABP, SAP25, ANKRD7, MT2A, TNFRSF4, AXIN1, DYNC1LI1, PPP1R36, RPL3L, HMMR, FAM47E, FZR1, TOP2B, MORC1, PEBP4, TAF1A, ZNF462, EIF4A1, KLHL26, DCAF11, SEZ6L2, SRD5A2,
TOMM40, TCP10L, MICOS10-NBL1, KATNBL1, GRID2, IMPA1, GPATCH8, RAN, POLG, CCDC93, F2, DAD1, ATP6V1E2, COG5, KCTD10, ISYNA1, CFAP100, C11orf71, DUSP13B, FANCG, FOXC1, ROM1, PTPRE, PAFAH1B2, POMC,
PIK3R2, IKBKG, DIRAS3, WDR11, MIF4GD, NRSN1, FHL2, C3orf80, FAM111B, CHCHD7, ALKAL2, CFAP251, SLC6A6, ATP10A, CTSB, NEGR1, ADRB1, AGO1, GSTO2, EXTL3, TMEM201, ADCY1, ACVR1, HSPH1, TMEM150B,
PLAAT1, FSTL4, KIAA0513, ZNF235, PNN, H2AC14, TAF4B, GPKOW, MRPL44, LAS1L, LRRC71, SLC2A9, GIT2, TFPT, MAGI1, PDCD4, ZNF222, SLCO3A1, DAB1, TNFRSF18, AFG3L2, KATNA1, SNU13, ZNF23, ACKR1,
TMPRSS4, SEC13, TKTL1, MR1, URM1, EFL1, DYRK4, CDC40, COX7C, PIGM, PCK2, FBXO38, ARHGEF40, ESYT2, PJVK, GRXCR2, MCIDAS, YTHDC1, EVPL, ZFAND2A, SSBP2, ABCB7, XPOT, LRRC74B, SNX22,
ZKSCAN3, APOLD1, TARS1, WASF1, KLC4, ZNF414, ZUP1, ISM1, ERLIN2, ZFAND5, GRK4, FGD6, NFXL1, CFAP418, RAB35, SPNS2, ANKS3, KIDINS220, KIF21B, ZMIZ1, BCAS3, HNRNPF, NFE2L1, DCAF12L2, DNM1L

Transcription factor: E2F6 (E2F transcription factor 6)
